l-methionine biosynthetic process from methylthioadenosine
Homo sapiens, Harmonizome dataset GO Biological Process Annotations 2015

The generation of L-methionine (2-amino-4-(methylthio)butanoic acid) from methylthioadenosine. (Gene Ontology, GO_0019509)

Link: http://amigo.geneontology.org/amigo/term/GO:0019509
Set type: biological process

Genes (9):
ADI1 APIP EIF2B1 EIF2B2 EIF2B4 ENOPH1 GOT1 MRI1 MTAP
